Experiment (factor, PMID, method, cell type, species): ERG 20517297 CHIPSEQ VCAP HUMAN
Species: Homo sapiens
Database: ChEA3, literature ChIP-seq library
Content: genes bound by the factor in one published ChIP-seq study

Putative targets (986):
ABHD13, ABHD2, ABI3, ACO1, ACO2, ACSL1, ACTR8, ADA, ADAM22, ADAMTS12, ADD3, ADGRD1, ADGRE3, AFAP1L1, AFG2A, AFM, AGBL1, AGBL4, AGPAT3, AK3, AKAP8, ALDOC, ALG1L2, ANGPT1, ANGPTL1,
ANKRD17, ANKRD20A3P, ANKRD34C, ANKRD42, ANTXR1, AP2A2, APP, AQP2, AQP9, ARF2P, ARF4, ARF5, ARG2, ARHGAP25, ARHGDIB, ARHGEF37, ARHGEF7, ARL2, ARMC2, ARSK, ASNSD1, ASXL3, ASZ1, ATAD5, ATG16L2,
ATP5PB, ATP5PF, ATP5PO, ATP6V1H, ATP7A, B3GALT1, B3GALT5, B9D1, BAALC, BACE2, BANF1, BASP1-AS1, BAX, BBX, BCL2L14, BLMH, BLTP3A, BMP10, BMP2K, BNIPL, BTBD2, BTD, BTNL3, BTNL8, C2CD2,
C8B, CACNA1C, CACNA1S, CALHM4, CALHM6, CALML5, CALR3, CALU, CAPN1, CARD16, CARNS1, CATSPER1, CAV1, CAV2, CAV3, CBY1, CC2D2A, CCDC33, CCDC51, CCDC54, CCDC93, CCL7, CCNDBP1, CCT6A3P, CD164,
CD248, CDC26, CDC42EP2, CDC42EP4, CDCA5, CDK13, CDK5RAP2, CDKAL1, CDKL2, CDS1, CDV3, CELA1, CEP164, CEP192, CEP290, CHDH, CHERP, CHGB, CHRNA2, CHST10, CHST13, CLDN8, CLEC1A, CLIC6, CLIP2,
CLPB, CLUH, CLXN, CMTM7, CNIH3, CNOT2, CNRIP1, CNTLN, COG2, COL22A1, COL23A1, COL4A1, COPZ1, COX8A, CPD, CPEB4, CRB2, CREB5, CREM, CRYBA1, CRYZL1, CSN3, CST6, CTBP1, CTCFL,
CTNNB1, CTNND2, CTR9, CTSF, CTSL3P, CTSW, CTU1, CTXN2, CXCL10, CXCL2, CXCL3, CXCL6, CYB561A3, CYP1A2, CYP24A1, CYP4V2, CYP7B1, DBP, DBX2, DCAF4, DCAKD, DCD, DCTN3, DDX39A, DDX54,
DEFB114, DEFB127, DEFB132, DHRS1, DHRS13, DISC2, DLG2, DLGAP5, DLX1, DNAH12, DNAJC7, DNAJC8, DNALI1, DNASE2B, DPEP3, DPH1, DPPA4, DRD2, DSC2, DSCC1, DSPP, DUSP1, DYM, DYRK1A, E2F3,
ECE2, ECT2L, EDEM2, EDEM3, EFCAB8, EFEMP2, EFL1, EFNA1, EFR3A, EGLN1, EGOT, EHD1, EID1, EIF2D, EIF3L, EIF4ENIF1, ELL2, ELMOD2, ENGASE, ENPP2, ENPP7, ENTPD3, ENY2, EPS15L1, ERAL1,
ERCC8, ERLIN2, ERMP1, ERP29, ESRP1, ETHE1, ETV5, EVI2A, EXOSC1, EXOSC9, F11, FABP4, FABP5, FABP9, FAM110A, FAM133B, FAM149A, FAM149B1, FAM181A, FAM181B, FAM47E, FAM78A, FBP1, FBXW11, FCAR,
FERMT3, FES, FEZF2, FFAR3, FOSL1, FRAT1, FREM3, FRZB, FYB1, G0S2, GAL3ST3, GAPDH, GAS5, GAST, GBE1, GDF11, GFPT1, GFRA3, GGACT, GIMAP1, GLB1, GLCCI1, GLI3, GLIS3, GLT1D1,
GMPPA, GNB3, GNG10, GNL2, GNPDA2, GOLGA4, GOSR1, GPATCH11, GPHN, GPLD1, GPR137, GPR143, GPR152, GPRC5D, GRHL2, GRK2, GSC2, GSDMC, GSTO2, GTPBP2, GUCY1A2, GUCY2D, GUK1, H2BC8, H3C8,
H4C11, HACD4, HAO1, HAPLN3, HAR1B, HCAR3, HDHD5-AS1, HEBP1, HEMK1, HEMK2, HERC1, HESX1, HFE, HHLA1, HIP1R, HMGN1, HMGN2, HMX2, HNF4A, HNRNPU, HNRNPUL2, HOOK1, HOXA4, HOXD12, HPYR1,
HRK, HSD17B13, HSPA13, HSPA9, HYAL4, HYAL6P, HYCC1, IARS1, ICMT, IDI1, IFT25, IGF1R, IGFBP1, IGFL1, IL10RB, INO80, INPP1, INSIG1, INSYN2B, IPMK, IQGAP2, IRF5, IRS2, ITGB8, ITPRIPL1,
ITSN1, KAT7, KAZALD1, KCND2, KCNJ3, KCNJ5, KCNK7, KCNQ3, KCNS2, KCTD16, KCTD2, KCTD6, KDM2A, KIF19, KIF24, KIF2A, KLF16, KLF17, KLF3-AS1, KLHL34, KLHL5, KLHL8, KLHL9, KLK2, KLK7,
KMT2B, KMT5A, KPNA7, KPRP, KRT1, KRT13, KRT18, KRT2, KRT32, KRT35, KRT5, KRT6C, KRTAP10-1, KRTAP10-3, KRTAP13-1, KRTAP20-4, KRTAP21-2, KRTAP21-3, KRTAP23-1, KRTAP25-1, KRTAP26-1, KRTAP5-5, L3MBTL1, LAMA5, LAMC2,
LAMTOR5, LARGE2, LARS2, LBH, LCA5, LCE1B, LCE3C, LCK, LDHAL6B, LELP1, LENEP, LENG8, LEPROTL1, LETMD1, LHFPL6, LIN28A, LINC00112, LINC00159, LINGO1, LMX1B, LNPEP, LONRF2, LPIN1, LPIN2, LRGUK,
LRP12, LRRC49, LRRFIP2, LRRN4, LTBP3, LYPLA1, MACROD1, MAD2L1BP, MAFA, MAGOHB, MAN1A2, MAP3K11, MAP4, MAPK8IP1, MARK2, MAT2B, MATN3, MBNL1, MDFIC, MDM2, MED17, MED24, MEIS1, METTL27, MFAP4,
MGAT1, MIB1, MINDY1, MIR100, MIR101-2, MIR103A2, MIR1205, MIR1206, MIR1237, MIR1289-2, MIR133A1, MIR144, MIR16-2, MIR193A, MIR214, MIR340, MIR365B, MIR548I4, MIR548Q, MIR563, MIR589, MIR591, MIR603, MIR613, MIR623,
MIR675, MIR708, MIR802, MIR874, MIRLET7A2, MIRLET7D, MMAB, MMP7, MOB1B, MOS, MOXD2P, MPPED2, MRAP, MRE11, MRGPRD, MROH1, MRPL1, MRPL11, MRPL33, MRPL38, MRPL49, MRPS11, MS4A1, MSTN, MTFR1,
MTFR2, MTHFD2, MTHFD2L, MUSK, MVK, MYBPC1, MYD88, MYEF2, MYH3, MYL12A, MYO1A, MYO3B, MYO9A, NAA15, NACAD, NALCN, NAPEPLD, NBPF15, NCOA2, NDRG1, NDUFA12, NDUFA5, NDUFA8, NDUFB1, NDUFB8,
NDUFS8, NDUFV3, NEDD1, NEDD9, NELFCD, NETO1, NFIB, NGLY1, NIPSNAP2, NKAIN3, NKIRAS1, NKX2-2, NKX6-1, NLRP11, NMNAT3, NOL6, NOX5, NPTX1, NR1H4, NR2E3, NRF1, NRXN2, NSD1, NUAK2, NUCB1,
NUP155, NXPH1, OAZ3, OGDH, OLA1, OMG, OPCML, OPN1LW, OR10AD1, OR10G2, OR10G3, OR10K1, OR1F1, OR1K1, OR1L4, OR2V2, OR2Y1, OR4D9, OR4L1, OR4Q3, OR51S1, OR52I1, OR5E1P, OR6C3, OR6C65,
OR6C70, OR8D1, OR8K1, OR9A2, OSBPL3, OSBPL9, OSMR, OTOF, OTUD6B, OVOL1, OXR1, P2RY12, PAG1, PAIP1, PALM2AKAP2, PAPPA, PARP11, PART1, PC, PCDHB17P, PCP4, PDCD7, PDIA4, PDS5A, PEG3,
PEX7, PGK2, PHB1, PHF12, PHLDA2, PHLDB1, PHPT1, PIAS3, PIGP, PIGT, PIGU, PIK3C2B, PITPNM1, PITPNM3, PKHD1L1, PKNOX1, PLAAT2, PLAAT4, PLAG1, PLAT, PLCB3, PLCB4, PLEKHA2, PLEKHG4B, PMCH,
PNKP, POLA2, POLDIP2, POLG2, PON3, POP1, POTEF, POU5F1B, PPARA, PPBP, PPIP5K1, PPM1A, PPP1R2B, PPP1R3C, PPP2R5B, PPTC7, PRDM15, PRIMPOL, PRKG1, PRRX1, PRRX2, PRSS1, PSG8, PSKH1, PSKH2,
PSMA2, PSMA4, PSMB5, PSMC6, PSMD6, PSMG1, PSMG4, PTBP3, PTGER4, PTN, PTPN22, PTTG2, PTX4, PUF60, PVT1, RAB27A, RAB2A, RAB2B, RAB5A, RAB8B, RALGAPA2, RALY, RANBP2, RANBP3L, RASA2,
RASD1, RASGRP2, RASSF6, RBM18, RBM25, RBM4, RBM4B, RC3H2, RCC1, REEP5, RELA, RERE, RERG, RGP1, RGS14, RGS20, RGS22, RHCG, RIN2, RNASE11, RNASEH2A, RNF222, RNF5P1, RNLS, RNPEP,
RNU11, ROCK1, RPL22, RPL30, RPP14, RPS17, RPS3, RTP1, RUFY1, RXFP2, S100A4, SAMD14, SAMSN1, SAXO1, SBK2, SCAF4, SCAI, SCAMP2, SCARA5, SCARNA15, SCARNA3, SCGB1A1, SCN1A, SCNN1B, SCRT2,
SDCBP, SEC13, SEC22C, SEL1L3, SELENON, SEMA3B, SEMA6A, SEMG2, SEPHS2, SERTAD2, SESN3, SF1, SH3GL1P1, SHISA7, SHPRH, SHROOM3, SIGLEC10, SIGLEC14, SIGLEC6, SIPA1, SIRPB1, SKIC3, SKOR1, SLBP, SLC12A8,
SLC13A2, SLC17A4, SLC22A10, SLC22A11, SLC22A17, SLC22A20P, SLC22A25, SLC24A1, SLC25A17, SLC25A20, SLC25A30, SLC26A7, SLC28A1, SLC2A3, SLC30A8, SLC35B4, SLC35C1, SLC38A1, SLC38A2, SLC38A3, SLC46A1, SLC4A2, SLC5A7, SLC6A16, SLC75A1,
SLC7A1, SLFN12, SLFN12L, SMCP, SMCR5, SMTNL1, SNAPC3, SNAPC5, SNCA, SNORA38B, SNORA71D, SNORA80A, SNORD115-46, SNORD116-24, SNORD116-26, SNORD116-9, SNORD80, SNTA1, SNX15, SNX21, SNX22, SNX32, SOCS3, SOD1, SOWAHB,
SPACA3, SPAG1, SPARC, SPATA6, SPATA9, SPATS2L, SPDYC, SPESP1, SPIN4, SPINK1, SPNS3, SPPL2A, SPRR1A, SPRR2A, SPRR2D, SPRR2E, SPRR2F, SPRR2G, SPRR3, SPRR4, SPTA1, SPTBN2, SPTLC3, ST3GAL1, ST7,
STARD3NL, STATH, STAU2, STBD1, STIP1, STX16, SUPT4H1, SUZ12, SVBP, SYCE2, SYNGR2, SYT12, TACC1, TACO1, TADA3, TAL2, TAOK3, TARS1, TAS2R5, TBC1D13, TBC1D3B, TBK1, TBKBP1, TBX3, TCP10L,
TDO2, TECTA, TENT4A, TESMIN, TESPA1, TEX14, THBS2, TIAM1, TIMCC, TIMM10, TIMM10B, TIPARP, TIPIN, TKT, TLCD1, TLCD5, TLE3, TM6SF1, TMA7, TMEM132E, TMEM17, TMEM176B, TMEM200B, TMEM38B, TMEM70,
TMEM8B, TMEM97, TMF1, TMPRSS11A, TMPRSS13, TMPRSS5, TMTC3, TNFSF13B, TOR1A, TP53BP2, TPCN2, TPRKB, TPTE2, TRAF3, TRIM53AP, TRIM62, TRIM75, TRIM8, TRNT1, TRPC4, TRPS1, TRRAP, TSGA10IP, TSPAN16, TTC21A,
TTC23, TTC36, TUBA1C, TXK, TXN, TXNDC8, TXNL1, TYW2, UAP1, UBE2G2, UBE2L6, UBE2Q1, UBE2Q2, UBOX5, UBR5, UCK2, UCP1, UEVLD, UGT1A10, UGT1A3, UGT2A2, ULK4, UQCRC1, URGCP, USP13,
USP19, VASH1, VAV2, VCF1, VCP, VEGFB, VMAC, VOPP1, VPS13B, VWA2, WDR4, WFDC21P, WLS, WNT3A, XKR3, XPC, XRCC1, YARS1, ZBTB44, ZBTB6, ZBTB7B, ZC3H10, ZC3HAV1L, ZDHHC24, ZFAND6,
ZFAT, ZFAT-AS1, ZFPL1, ZKSCAN4, ZMAT3, ZMYND12, ZNF204P, ZNF224, ZNF225, ZNF234, ZNF304, ZNF341, ZNF37BP, ZNF462, ZNF468, ZNF502, ZNF565, ZNF566, ZNF579, ZNF592, ZNF599, ZNF616, ZNF654, ZNF665, ZNF688,
ZNF706, ZNF71, ZNF718, ZNF740, ZNF746, ZNF766, ZNF781, ZSCAN16, ZSCAN18, ZSCAN2, ZSCAN23
